Organism: Drosophila melanogaster
Source: Alliance of Genome Resources curated wild-type expression

Genes expressed here (1):
- crb (crumbs): (adult stage, immunohistochemistry) PMID:14724125

Structure: photoreceptor cell R7 stalk
Any eye photoreceptor cell stalk (FBbt:00005883) that is part of some photoreceptor cell R7 (FBbt:00004225).
Identifier: FBbt:00005890
Parent terms: is a eye photoreceptor cell stalk; part of photoreceptor cell R7
